# orotidine-5'-phosphate decarboxylase activity

Organism: Sus scrofa
Source: Gene Ontology annotations
Aspect: molecular function
Evidence codes: IBA biological aspect of ancestor; IEA electronic annotation

Catalysis of the reaction: H+ + orotidine 5'-phosphate = CO2 + UMP.

Genes annotated directly (1):
- UMPS (uridine monophosphate synthetase): enables, IEA; IBA

Identifier: GO:0004590
Parent terms: is a carboxy-lyase activity
